# fructose import across plasma membrane

Organism: Sus scrofa
Source: Gene Ontology annotations
Aspect: biological process
Evidence codes: IEA electronic annotation

The directed movement of fructose substance from outside of a cell, across the plasma membrane and into the cytosol.

Genes annotated directly (2):
- SLC2A5 (solute carrier family 2 member 5): involved in, IEA
- SLC2A7 (solute carrier family 2 member 7): involved in, IEA

Identifier: GO:1990539
Synonyms: fructose uptake
Parent terms: is a fructose transmembrane transport; is a hexose import across plasma membrane
